# HDA1 complex

Organism: Saccharomyces cerevisiae S288C
Source: Gene Ontology annotations
Aspect: cellular component
Evidence codes: IDA direct assay; IEA electronic annotation; IPI physical interaction

A tetrameric histone deacetylase complex that contains a Class II deacetylase catalytic subunit. In S. cerevisiae it is composed of two Hda1p subunits along with Hda2p and Hda3p.

Genes annotated directly (3):
- HDA1 (histone deacetylase HDA1): part of, IDA PMID:11287668; IPI PMID:11287668; IPI with HDA3 PMID:11287668; IDA PMID:8663039; 1 more
- HDA3 (Hda3p): part of, IDA PMID:11287668; IPI PMID:11287668; IPI with HDA2 PMID:11287668; IPI with HDA3 PMID:11287668; 2 more
- HDA2 (Hda2p): part of, IDA PMID:11287668; IPI PMID:11287668; IPI with HDA3 PMID:11287668; IEA

Identifier: GO:0070823
Parent terms: is a histone deacetylase complex; part of chromatin
